Organism: Homo sapiens
Source: Gene Ontology annotations
Aspect: cellular component
Further genes annotated only to more specific terms: 1314
Evidence codes: IEA electronic annotation; ISS sequence or structural similarity

Genes annotated directly (3):
- RAB14 (RAB14, member RAS oncogene family): located in, ISS
- YIPF5 (Yip1 domain family member 5): located in, IEA
- NPLOC4 (NPL4 homolog, ubiquitin recognition factor): located in, ISS PMID:11574150

GO term: nuclear outer membrane-endoplasmic reticulum membrane network
The continuous network of membranes encompassing the nuclear outer membrane and the endoplasmic reticulum membrane.
Identifier: GO:0042175
Synonyms: nuclear membrane-endoplasmic reticulum continuum; nuclear membrane-ER network
Parent terms: is a membrane; part of endomembrane system
Child terms with annotated genes: nuclear outer membrane (32); annulate lamellae (5); endoplasmic reticulum membrane (1293); Nem1-Spo7 phosphatase complex (2)
